Organism: Mus musculus
Source: MSigDB 2026.2.Mm, GO biological process

Members (34):
Agtpbp1, Atp2b2, Atp7a, Atxn2, Cacna1a, Cbln1, Ccdc134, Cend1, Faim2, Foxa2, Foxp2, Gata2, Grid2, Herc1, Igsf3, Kndc1, Ldb1, Lhx1, Lhx5, Nav2, Nfix, Nog, Nrxn1, Ophn1, Phox2b,
Prox1, Psap, Rora, Skor2, Slc25a46, Ttc21b, Ttll1, Ulk1, Wnt7a

Set: GOBP_CELL_DIFFERENTIATION_IN_HINDBRAIN
cell differentiation in hindbrain
Exact source: GO:0021533
